Integrin-linked protein kinase 1 (ILK)
Therapeutic Target Database, patented-recorded target

Gene: ILK
Synonyms: P59ILK; Integrin-linked protein kinase; Integrin-linked kinase; ILK2; ILK1; ILK-2; ILK-1; Beta-integrin-linked kinase; 59 kDa serine/threonine-protein kinase; 59 kDa serine/threonine protein kinase
Class: Kinase
EC number: EC 2.7.11.1
Function: May act as a mediator of inside-out integrin signaling. Focal adhesion protein part of the complex ILK-PINCH. This complex is considered to be one of the convergence points of integrin- and growth factor-signaling pathway. Could be implicated in mediating cell architecture, adhesion to integrin substrates and anchorage-dependent growth in epithelial cells. Phosphorylates beta-1 and beta-3 integrin subunit on serine and threonine residues, but also AKT1 and GSK3B. Receptor-proximal protein kinase regulating integrin-mediated signal transduction.

Drugs by highest clinical status
Patented: US8754233, 4-(5-Fluoro-6-methoxy-benzothiazol-2-yl)-5-(2-fluoro-phenyl)-2H-pyrazol-3-ylamine (inhibitor); US8754233, (4-Benzothiazol-2-yl-1H-pyrazol-3-yl)-[2-(1H-imidazol-4-yl)-ethyl]-amine (inhibitor); US8754233, 2-(3-Amino-1H-pyrazol-4-yl)-5-fluoro-benzothiazole-6-sulfonic acid amide (inhibitor)
Investigative: PMID21823616C22 (inhibitor); MST-400 (inhibitor)
